precatalytic spliceosome
Sus scrofa, Gene Ontology annotations

A spliceosomal complex that is formed by the recruitment of a preassembled U5-containing tri-snRNP to the prespliceosome. Although all 5 snRNPs are present, the precatalytic spliceosome is catalytically inactive. The precatalytic spliceosome includes many proteins in addition to those found in the associated snRNPs.

Identifier: GO:0071011
Parent terms: is a spliceosomal complex
Child terms with annotated genes: U2-type precatalytic spliceosome (40); U12-type precatalytic spliceosome (29)
Aspect: cellular component
Evidence codes: IBA biological aspect of ancestor; IEA electronic annotation

Genes annotated directly: part of, IBA; IEA (14):
- LOC100739490 (pre-mRNA-splicing factor 38A)
- LSM2 (LSM2 homolog, U6 small nuclear RNA and mRNA degradation associated)
- PHF5A (PHD finger protein 5A)
- PRPF31 (pre-mRNA processing factor 31)
- PRPF4 (pre-mRNA splicing tri-snRNP complex factor PRPF4)
- SART1 (spliceosome associated factor 1, recruiter of U4/U6.U5 tri-snRNP)
- SF3B2 (splicing factor 3b subunit 2)
- SF3B4 (splicing factor 3b subunit 4)
- SF3B5 (splicing factor 3b subunit 5)
- SNRNP27 (small nuclear ribonucleoprotein U4/U6.U5 subunit 27)
- SNRNP70 (small nuclear ribonucleoprotein U1 subunit 70)
- SNRPD1 (small nuclear ribonucleoprotein D1 polypeptide)
- SNRPE (small nuclear ribonucleoprotein polypeptide E)
- SNRPG (small nuclear ribonucleoprotein polypeptide G)

Genes annotated directly: part of, IEA (21):
SF3B6, SF3A1, SNRPF, PRPF3, DDX23, LSM5, SF3A3, PRPF8, SF3B3, SNRPA, TXNL4A, EFTUD2, LSM4, SNRPA1, SNRNP40, USP39, LSM3, SF3A2, LOC100624586, RBM42, PRPF6

Genes annotated directly: part of, IBA (7):
- SNRPD3 (small nuclear ribonucleoprotein D3 polypeptide)
- A0A287AZB7
- PRPF38B (pre-mRNA processing factor 38B)
- RBMX2 (RNA binding motif protein X-linked 2)
- A0A287AJR4
- SNRNP35 (small nuclear ribonucleoprotein U11/U12 subunit 35)
- WBP4 (WW domain binding protein 4)

Further genes annotated to more specific terms (18):
- CWC22 (CWC22 spliceosome associated protein homolog)
- LOC100738508 (thioredoxin-like protein 4B)
- SCNM1 (sodium channel modifier 1)
- IK (IK cytokine)
- SNIP1 (Smad nuclear interacting protein 1)
- ZMAT2 (zinc finger matrin-type 2)
- MFAP1 (microfibril associated protein 1)
- ZMAT5 (zinc finger matrin-type 5)
- PRP4K (pre-mRNA processing factor kinase PRP4K)
- DHX16 (DEAH-box helicase 16)
- SMU1 (SMU1 DNA replication regulator and spliceosomal factor)
- CENATAC (centrosomal AT-AC splicing factor)
- PDCD7 (programmed cell death 7)
- BUD13 (BUD13 homolog)
- SNRNP48 (small nuclear ribonucleoprotein U11/U12 subunit 48)
- SRRM2 (serine/arginine repetitive matrix 2)
- SNRPD2 (small nuclear ribonucleoprotein D2 polypeptide)
- CWC27 (CWC27 spliceosome associated cyclophilin)
